CLONIDINE
Homo sapiens, Probes & Drugs

Targets (32):
- ADRA1A (adrenoceptor alpha 1A): agonist; biochemical pActivity 6.24; cellular pActivity 8.43
- ADRA1B (adrenoceptor alpha 1B): agonist; biochemical pActivity 5.36
- ADRA1D (adrenoceptor alpha 1D): agonist; biochemical pActivity 5.6; cellular pActivity 6.07
- ADRA2A (adrenoceptor alpha 2A): agonist, partial agonist; biochemical pActivity 7.6; cellular pActivity 7.59
- ADRA2B (adrenoceptor alpha 2B): agonist, partial agonist; biochemical pActivity 8.0; cellular pActivity 7.42
- ADRA2C (adrenoceptor alpha 2C): agonist; biochemical pActivity 7.5; cellular pActivity 7.25
- AOC3 (amine oxidase copper containing 3): inhibitor
- BLM (BLM RecQ like helicase): biochemical pActivity 8.55
- CHRM1 (cholinergic receptor muscarinic 1): biochemical pActivity 4.65
- CYP2C19 (cytochrome P450 family 2 subfamily C member 19): biochemical pActivity 5.3
- CYP2C9 (cytochrome P450 family 2 subfamily C member 9): biochemical pActivity 5.1
- CYP2D6 (cytochrome P450 family 2 subfamily D member 6 (gene/pseudogene)): biochemical pActivity 5.0
- HCN1 (hyperpolarization activated cyclic nucleotide gated potassium channel 1): antagonist; biochemical pActivity 4.4
- HCN2 (hyperpolarization activated cyclic nucleotide gated potassium and sodium channel 2): antagonist; biochemical pActivity 5.09
- HCN4 (hyperpolarization activated cyclic nucleotide gated potassium channel 4): antagonist; biochemical pActivity 5.01
- HIF1A (hypoxia inducible factor 1 subunit alpha): biochemical pActivity 4.9
- HRH2 (histamine receptor H2): cellular pActivity 6.41
- HTR1A (5-hydroxytryptamine receptor 1A): cellular pActivity 5.49
- HTR2A (5-hydroxytryptamine receptor 2A): biochemical pActivity 5.04
- HTR2C (5-hydroxytryptamine receptor 2C): biochemical pActivity 5.16
- HTR7 (5-hydroxytryptamine receptor 7): biochemical pActivity 6.06
- IMPA1 (inositol monophosphatase 1): biochemical pActivity 4.5
- KMT2A (lysine methyltransferase 2A): biochemical pActivity 4.45
- LMNA (lamin A/C): biochemical pActivity 6.55
- MEN1 (menin 1): biochemical pActivity 4.45
- NISCH (nischarin): biochemical pActivity 7.66; cellular pActivity 6.93
- NPSR1 (neuropeptide S receptor 1): biochemical pActivity 4.8
- OPRK1 (opioid receptor kappa 1): biochemical pActivity 5.96
- SLC22A1 (solute carrier family 22 member 1): inhibitor; biochemical pActivity 6.26; cellular pActivity 4.72
- SLC22A3 (solute carrier family 22 member 3): cellular pActivity 4.1
- SLC47A1 (solute carrier family 47 member 1): cellular pActivity 4.48
- TMEM97 (transmembrane protein 97): biochemical pActivity 5.56
